# ATP biosynthetic process (GO:0006754)

Organism: Caenorhabditis elegans
Source: WormEnrichr library GO Biological Process AutoRIF Predicted zscore
Set type: genes predicted for the term from their co-expression with genes already linked to it

Genes (199):
rpi-2, sma-9, let-711, spin-4, cand-1, M03C11.3, scpr-1, C33E10.4, npr-14, let-363, Y79H2A.3, F46H5.4, pqn-87, attf-3, gei-8, arrd-28, cdh-4, mca-3, rig-4, lrp-2, sax-2, chd-7, nte-1, tub-2, dhc-1,
cdh-1, npp-21, tftc-1, lst-6, Y71G12B.13, rbc-1, pad-1, snrp-200, unc-34, sftb-1, magi-1, cmtr-1, mig-38, sea-2, soap-1, denn-4, mtm-3, jmjd-2, B0344.1, pole-1, phkb-1, mask-1, F39C12.1, unc-40, smg-1,
bltp-2, par-4, trr-1, piki-1, xrn-1, xpd-1, cls-3, lin-13, ani-1, ubr-1, pezo-1, sel-2, W07E11.1, vps-11, chd-3, ubr-4, dnc-1, epg-5, lin-38, xpo-1, lpd-3, egl-27, spc-1, Y39G10AR.11, ttc-7,
sur-2, vab-10, ZK688.5, mrck-1, acr-5, hecd-1, F25B4.3, unc-26, gcn-2, daf-2, Y111B2A.12, spt-5, efk-1, sfa-1, daf-4, unc-73, phkg-1, vab-1, H05C05.1, dock-11, olrn-1, npp-6, F55F10.1, pqn-65, ten-1,
unc-33, nxf-1, lem-2, vps-50, ints-3, hrpu-1, cpt-1, gex-2, wnk-1, daf-5, rpm-1, smc-3, Y71G10AR.4, cnt-2, magu-1, tbc-14, lrk-1, mcd-1, Y57G11C.18, dgk-4, sdc-3, mml-1, hpo-11, gck-4, apc-17,
baz-2, ogt-1, pek-1, eel-1, wdfy-3, let-765, smk-1, picd-1, dpy-28, F10G7.10, emb-5, rbc-2, arid-1, ints-1, let-526, mdt-17, Y75B8A.19, atg-2, mnk-1, set-16, prp-8, Y60A3A.11, gap-3, depd-5, aakg-1,
lin-59, ubr-5, K10C3.4, nurf-1, mep-1, F54B3.1, dpy-21, ptp-3, T04C9.1, plx-1, fnip-2, B0511.12, pis-1, tos-1, cbp-1, ntl-4, pcf-11, hgap-2, ama-1, toe-4, egl-4, Y41D4A.7, T24B8.7, ppm-1.D, daf-8,
ssl-1, vps-13D, sax-7, Y92H12A.5, top-2, daf-1, tank-1, npp-3, hpo-39, Y32H12A.8, nhr-88, cfp-1, atm-1, egl-10, pkn-1, Y50D7A.8, snf-6, sma-1, trpp-9, nhl-2, dhhc-8, scc-2, dip-2, mtm-5
